# L-malate dehydrogenase (NAD+) activity

Organism: Xenopus laevis
Source: Gene Ontology annotations
Aspect: molecular function
Evidence codes: IEA electronic annotation

Catalysis of the reaction: (S)-malate + NAD+ = oxaloacetate + NADH + H+.

Genes annotated directly (3):
- mdh2.S (malate dehydrogenase 2 S homeolog): enables, IEA
- mdh2.L (malate dehydrogenase 2 L homeolog): enables, IEA
- mdh1.S (malate dehydrogenase 1 S homeolog): enables, IEA

Identifier: GO:0030060
Synonyms: NAD-L-malate dehydrogenase activity
Parent terms: is a malate dehydrogenase activity; is a oxidoreductase activity, acting on the CH-OH group of donors, NAD or NADP as acceptor
